# abcc1

Organism: Homo sapiens
Source: Harmonizome dataset GeneRIF Biological Term Annotations
Set type: biological term
Association: gene-biological term associations from literature-supported statements describing functions of genes
Measurement: association by literature curation

ATP-binding cassette, sub-family C (CFTR/MRP), member 1. The protein encoded by this gene is a member of the superfamily of ATP-binding cassette (ABC) transporters. ABC proteins transport various molecules across extra-and intra-cellular membranes. ABC genes are divided into seven distinct subfamilies (ABC1, MDR/TAP, MRP, ALD, OABP, GCN20, White). This full transporter is a member of the MRP subfamily which is involved in multi-drug resistance. This protein functions as a multispecific organic anion transporter, with oxidized glutatione, cysteinyl leukotrienes, and activated aflatoxin B1 as substrates. This protein also transports glucuronides and sulfate conjugates of steroid hormones and bile salts. Alternatively spliced variants of this gene have been described but their full-length nature is unknown. [provided by RefSeq, Apr 2012] (NCBI Entrez Gene Database, 4363)

Genes (13):
ABCB1, ABCC1, ABCC10, ABCC2, ABCC3, ABCG2, ATP5F1A, FPGS, GGH, KIT, NFE2L2, NOTCH1, POU5F1
